otolith mineralization
Macaca mulatta, Gene Ontology annotations

The precipitation of specific crystal forms of calcium carbonate with extracellular matrix proteins in the otolith organs of the vertebrate inner ear.

Identifier: GO:0045299
Parent terms: is a biomineral tissue development; is a animal gross anatomical part developmental process; part of otolith development
Aspect: biological process
Evidence codes: IBA biological aspect of ancestor; IEA electronic annotation

Genes annotated directly (3):
- OC90 (otoconin 90): involved in, IEA
- OTOL1 (otolin 1): involved in, IEA
- OTOP1 (otopetrin 1): involved in, IBA
